Organism: Mus musculus (genes given as human orthologs)
Source: Harmonizome
observed phenotypes of transgenic mice collected from mouse phenotyping studies

BTLA, RNF128 (abnormal peripheral t cell anergy; any anomaly of the processes of T cell anergy that occur outside the thymus (Mammalian Phenotype Ontology, MP_0008749))
ERBB2 (abnormal secondary muscle spindle morphology; any structural anomaly of the sensory organ in muscle; involved in the stretch reflex and not sensitive to stretch velocity (Mammalian Phenotype Ontology, MP_0000994))
IFT122, MBD4, MEGF8, POR (delayed limb development; late onset of the induction and/or differentiation of the limbs (Mammalian Phenotype Ontology, MP_0012531))
ARID5B (small endometrial glands; decrease in the average size of the simple or branched tubular glands located in the mucous membrane of the uterus (Mammalian Phenotype Ontology, MP_0009396))
EDAR, RORA (absent duvet hair; absence of the of the fine under hair of the coat (Mammalian Phenotype Ontology, MP_0000408))
FOXL2 (eyelid hypoplasia; underdevelopment or reduced size of the skin folds covering the front of the eyeball, usually due to a decreased cell number (Mammalian Phenotype Ontology, MP_0013395))
KDM2B (absent cerebral aqueduct; absence of the channel in the mesencephalon that connects the third and fourth ventricles (Mammalian Phenotype Ontology, MP_0013000))
DMD, FOXJ3, IL6, MYF5, PAX7, POMGNT1 (abnormal skeletal muscle satellite cell proliferation; anomaly in the ability of unfused cells in skeltal muscle to undergo expansion by cell division, usually triggered by injury or disease (Mammalian Phenotype Ontology, MP_0009410))
GON4L, GPX7, MDM2, PER2 (increased salivary gland tumor incidence; greater than the expected number of neoplams in the salivary gland occurring in a specific population in a given time period (Mammalian Phenotype Ontology, MP_0010318))
DYNC1H1 (decreased spinal cord ventral horn cell number; fewer than the expected number of cells in the ventral grey column of the spinal cord (Mammalian Phenotype Ontology, MP_0005113))
NMNAT2, SOX10 (dorsal root ganglion degeneration; retrogressive pathological change of a group of sensory nerve cell bodies located on the dorsal spinal roots within the vertebral column (Mammalian Phenotype Ontology, MP_0008492))
GJA1, IL6 (abnormal pulmonary gas exchange; anomaly in the exchange of oxygen and carbon dioxide between the alveolar air and pulmonary capillary blood (Mammalian Phenotype Ontology, MP_0002336))
ATP13A2, GBA1, GIGYF2, SLC18A2 (alpha-synuclein inclusion body; formation of aggregates of the alpha-synuclein protein in neural and glial tissue; often seen in neurodegenerative disorders such as Parkinson's disease (Mammalian Phenotype Ontology, MP_0008493))
DACT1 (abnormal posterior definitive endoderm morphology; any structural anomaly of the posterior region of the definitive endoderm which evolves into the midgut and hindgut, which will eventually differentiate into the large and small intestine (Mammalian Phenotype Ontology, MP_0013217))
MEN1 (increased adrenocortical adenoma incidence; greater than the expected number of a benign epithelial neoplasm with a glandular organization arising in the adrenal cortex, occurring in a specific population in a given time period (Mammalian Phenotype Ontology, MP_0010390))
ATF4, CDKN1C, CRYAA (increased lens epithelium apoptosis; increase in the number of lens epithelial cells undergoing programmed cell death (Mammalian Phenotype Ontology, MP_0008794))
CDO1 (abnormal pulmonary collagen fibril morphology; any structural anomaly of the connective tissue bundles in the extracellular matrix of pulmonary tissue that are composed of collagen, and play a role in tissue strength and elasticity (Mammalian Phenotype Ontology, MP_0011641))
FOXC1, GLI3, HOXA3, SALL3, SOX2, TSHZ1 (abnormal throat morphology; any structural anomaly in the anterior part of the neck, in front of the vertebral column comprising the pharynx and larynx (Mammalian Phenotype Ontology, MP_0010370))
CHD7, EFNB2, EYA1, HMX3, LRIG3, ZEB1 (decreased posterior semicircular canal size; small size of the posterior segment of the long bony tube of the labyrinth that is involved in the sense of balance (Mammalian Phenotype Ontology, MP_0003164))
APC, EDA, HOXD13, KISS1R (absent male preputial gland; a lack of the sebaceous glands of the corona and neck of the glans penis (Mammalian Phenotype Ontology, MP_0006401))
LCP1, TLR2 (decreased interleukin-1 secretion; reduction in the production or release of a soluble factor produced by monocytes, macrophages and other cells, which activates T-lymphocytes and potentiates their response to mitogens or antigens (Mammalian Phenotype Ontology, MP_0008652))
GLI3, GSK3A, WNT9A (abnormal interfrontal bone morphology; any structural anomaly or presence of a bone between the frontal bones in the skull; an extra bony plate within the anterior fontanelle that is not usually present (Mammalian Phenotype Ontology, MP_0008818))
CD200, FYN, IFNGR1, NFE2L2 (increased susceptibility to experimental autoimmune uveoretinitis; greater likelihood that an organism will develop disease symptoms similar to human sight-threatening inflammatory eye diseases upon induction by peripheral immunization with one of several uveitogenic retinal proteins (or with peptides derived from them), or by the adoptive transfer of lymphocytes specific to these antigens (Mammalian Phenotype Ontology, MP_0004821))
COL7A1, ITGB4, LAMB3, LAMC2, PLEC, TP63 (abnormal epidermal-dermal junction morphology; any structural anomaly of the multi-layer basement membrane between the dermis and epidermis that serves to adhere the dermis and epidermis, provide mechanical support for the epidermis, and forms a barrier to cells and large molecules across the junction (Mammalian Phenotype Ontology, MP_0011159))
EYA1 (increased otic epithelium apoptosis)
ACKR3, KL, MGP, SPP1 (calcified aortic valve)
CCR3, STAT6 (impaired eosinophil chemotaxis; defect in the movement of eosinophils guided by a specific chemical concentration gradient (Mammalian Phenotype Ontology, MP_0008724))
KMT2A, MZF1 (increased spleen neoplasm incidence; greater than the expected number of a neoplasm of the spleen, occurring in a specific population in a given time period (Mammalian Phenotype Ontology, MP_0005649))
CD22, IGHG1 (decreased memory b cell number; reduced number of distinctly differentiated long-lived B cells that are readily activated upon reencounter of an antigenic determinant; memory B cells differentiate from antigen-activated B cells which have been selected for expression of higher affinity immunoglobulin (Mammalian Phenotype Ontology, MP_0008729))
AP3B1, GRID2, OPN4, POU4F2 (abnormal eye movement; An abnormality in voluntary or involuntary eye movements or their control. (Human Phenotype Ontology, HP_0000496))

Collection: MPO Gene-Phenotype Associations
